Organism: Drosophila melanogaster
Source: Gene Ontology annotations
Aspect: cellular component
Evidence codes: IBA biological aspect of ancestor; IDA direct assay; ISS sequence or structural similarity; NAS non-traceable author statement

Genes annotated directly (16):
- Cap-G (Chromosome associated protein G): located in, NAS PMID:34669718
- Sumo (Small ubiquitin like modifier): located in, IDA PMID:19529778
- mod(mdg4) (modifier of mdg4): colocalizes with, IDA PMID:16286005
- SA2 (Stromalin 2): colocalizes with, IDA PMID:16286005
- lolal (lola like): located in, IDA PMID:12556479
- sls (sallimus): located in, IDA PMID:9548712
- ms(3)K81 (male sterile (3) K81): located in, IDA PMID:21383184
- glu (gluon): located in, NAS PMID:34669718
- Mat89Ba (Maternal transcript 89Ba): located in, ISS
- SMC2 (Structural maintenance of chromosomes 2): located in, NAS PMID:34669718
- Cap-H2 (Chromosome associated protein H2): located in, NAS PMID:34669718
- Cap-D3 (Chromosome associated protein D3): located in, NAS PMID:34669718
- barr (barren): located in, NAS PMID:34669718
- rad50 (rad50): is active in, IBA
- Cap-D2 (CAP-D2 condensin subunit): located in, NAS PMID:34669718
- spn-A (spindle A): is active in, IBA

Complexes and other annotated entities (2):
- Condensin II complex: located in, NAS PMID:34669718
- Condensin I complex: located in, NAS PMID:34669718

Further genes annotated to more specific terms (12):
corolla, c(3)G, Rad9, nenya, c(2)M, Rad1, vilya, solo, Hus1-like, narya, cona, vtd

GO term: condensed nuclear chromosome
A highly compacted molecule of DNA and associated proteins resulting in a cytologically distinct nuclear chromosome.
Identifier: GO:0000794
Parent terms: is a nuclear chromosome; is a condensed chromosome
Child terms with annotated genes: recombination nodule (1); checkpoint clamp complex (3); synaptonemal structure (9)
